# selenocysteine insertion sequence binding (GO:0035368)

Organism: Mus musculus
Source: miEAA, GO Annotations indirect mature

microRNAs (37):
mmu-miR-1195, mmu-miR-124-3p, mmu-miR-129-1-3p, mmu-miR-129-2-3p, mmu-miR-129-5p, mmu-miR-15a-5p, mmu-miR-15b-5p, mmu-miR-16-5p, mmu-miR-1907, mmu-miR-195a-5p, mmu-miR-24-3p, mmu-miR-291a-3p, mmu-miR-294-3p, mmu-miR-295-3p, mmu-miR-302a-3p, mmu-miR-302b-3p, mmu-miR-302d-3p, mmu-miR-3058-5p, mmu-miR-3060-3p, mmu-miR-3073a-5p, mmu-miR-3082-5p, mmu-miR-3087-3p, mmu-miR-3089-5p, mmu-miR-3102-3p, mmu-miR-322-5p,
mmu-miR-343, mmu-miR-3470b, mmu-miR-497a-5p, mmu-miR-503-5p, mmu-miR-5120, mmu-miR-665-3p, mmu-miR-668-3p, mmu-miR-706, mmu-miR-709, mmu-miR-759, mmu-miR-7b-5p, mmu-miR-804
